glucosamine-6-phosphate deaminase activity
Dictyostelium discoideum, Gene Ontology annotations

Catalysis of the reaction: D-glucosamine 6-phosphate + H2O = beta-D-fructose 6-phosphate + NH4.

Identifier: GO:0004342
Parent terms: is a deaminase activity
Aspect: molecular function
Evidence codes: IBA biological aspect of ancestor; IEA electronic annotation; ISS sequence or structural similarity

Genes annotated directly (2):
- gnpda1 (glucosamine-6-phosphate deaminase): enables, IEA; ISS; IBA
- nagB1 (PIG-L family protein): enables, IEA
